RNA splicing
Candida tropicalis MYA-3404, Gene Ontology annotations

The process of removing sections of the primary RNA transcript to remove sequences not present in the mature form of the RNA and joining the remaining sections to form the mature form of the RNA.

Identifier: GO:0008380
Parent terms: is a RNA processing
Child terms with annotated genes: RNA splicing, via transesterification reactions (7); RNA splicing, via endonucleolytic cleavage and ligation (5)
Aspect: biological process
Evidence codes: IEA electronic annotation

Genes annotated directly (2):
- CTRG_01091 (mRNA splicing protein): acts upstream of or within, IEA
- CTRG_03476 (U2 snRNP complex subunit YSF3): acts upstream of or within, IEA

Further genes annotated to more specific terms (12):
- CTRG_01540 (tRNA splicing endonuclease subunit)
- CTRG_01554 (uncharacterized protein)
- CTRG_02267 (uncharacterized protein)
- CTRG_03240 (U2 snRNP complex subunit)
- CTRG_03547 (U4/U6-U5 snRNP complex subunit)
- CTRG_03551 (U2-type spliceosomal complex subunit)
- LIG1 (tRNA ligase)
- PRP45 (mRNA splicing protein)
- PRP8 (U4/U6-U5 snRNP complex subunit)
- SEN2 (tRNA splicing endonuclease subunit)
- SMX4 (U4/U6-U5 snRNP complex subunit)
- TPT1 (tRNA 2'-phosphotransferase)
